# negative regulation of metalloendopeptidase activity (GO:1904684)

Organism: Homo sapiens
Source: miEAA, GO Annotations mature

microRNAs (5):
hsa-miR-152-3p, hsa-miR-195-5p, hsa-miR-24-3p, hsa-miR-29c-3p, hsa-miR-892b
